PD225888
Homo sapiens, Probes & Drugs

Targets (4):
- HPGD (15-hydroxyprostaglandin dehydrogenase): biochemical pActivity 4.65
- L3MBTL1 (L3MBTL histone methyl-lysine binding protein 1): biochemical pActivity 7.0
- RAB9A (RAB9A, member RAS oncogene family): biochemical pActivity 5.25
- RORC (RAR related orphan receptor C): biochemical pActivity 4.6
